Organism: Homo sapiens
Source: ChEA3 tissue library, urinary
Content: genes co-expressed with the factor in samples of this tissue

Co-expressed genes (300):
SCAF1, TNRC18, SETD1B, ZC3H4, CIC, KMT2B, SKI, PAK4, CAPN15, PRRC2A, MAP3K10, FBRSL1, WIZ, ZNF574, ZNF282, ZNF865, PKD1P6, AJM1, DOT1L, FBRS, ARHGDIA, PKNOX2, ZNF316, ZNF703, ZNF598,
REXO1, ZNF787, HCFC1, CHERP, MBD3, SLC25A1P3, FKBP4P6, NBPF17P, SAMD1, FEM1AP2, EEF1A1P2, MAP1S, SCRIB, AC002069.5, NPM1P14, ZNF219, FASTK, TSC22D4, FOXD1, FBXL19, ADIPOR1P2, ZNF646, LMTK1, AC003006.7, SOCS7,
ESRRAP1, NXT1P1, PBX2P1, GJD2, INSM1, P2RY11, TUBBP1, RNPS1P1, APC2, GRIN3B, GBP1P1, HSPA8P8, FSCN1P1, TCF3, AC009299.5, YY1, EIF4A1P7, ACTBP8, BICRA, FAM53B, CASKIN1, RP11-2C24.5, GAPDHP2, LMTK2, FAM90A14,
PRR18, CTD-2571E19.3, BICC1, SBF1, DYRK1B, ARHGAP39, DNAJB5P1, RP11-125H8.1, RPL4P5, ZNF687, RBM20, CDC42SE1, TUBB8P4, RP11-627K11.1, CEP57L1P1, RPL7AP73, TNRC18P3, RP11-41L14.1, PEX6, CEP170B, CCDC166, AC037459.4, RP11-90H3.1, RAVER1, TMEM240,
SMIM45, LRP3, FCGR2A, NTN3, TBPL2, NACC1, DRD4, RPL27AP5, FOXO3B, PRELID3BP6, KMT2D, LRFN3, AC093698.1, KSR1P1, PPP1R26P1, IRF2BP1, HMGB2P1, NBPF25P, PHB1P11, CC2D1A, RP11-710M11.1, RFX1, RPL7P54, CTU1, HMGB1P48,
TIGD5, RPS26P28, BRD1, AC006538.4, LRFN1, KIF26A, CHCHD2P6, GNG13, MEX3D, EEF1GP5, RP5-1107A17.2, NF1P5, CTB-33G10.1, RP11-424C20.2, PROB1, RAI1, GBX2, GJC2, ZFPM1, RPSAP46, ABHD17A, SH2B2, AP000354.2, AC012354.8, NOXO1,
FRAT1, RPS2P52, RP3-347M6.2, RPS2P6, ZNF142, SETD1A, TCAF1P1, TESK1, PITPNM1, PRR7, MED26, HNRNPFP1, FBXL14, MED25, FAM90A5, MKNK2P1, CTD-2375G15.1, PAICSP6, RP1-309K20.6, MAPK8IP2, ATP1A3, HMX1, GSC2, H2AC3P, FOXB1,
METTL8P1, FSCN2, RP11-12D5.5, ARMC5, RPS2P45, RSPH6A, ELK2AP, INTS1, RP3-469D22.1, DUS3L, MNX1, BAHCC1, SEC16A, RP11-395C17.1, RP11-274J2.1, RP11-476M19.1, DHX34, ERICH3, NHP2P2, MEGF8, ADAT3, RP11-528A10.1, CBARP, RP11-261C10.7, RP11-254A17.1,
HERC2P10, TUBBP10, RBM15B, TBL3, PRRC2B, FOXK1, ZNF628, BCORL1, PARP1P1, RP11-296P7.4, EEF1A1P8, AC003002.4, TMEM201, MAP2K7, KCTD15, RP11-289I10.2, ZNF579, CRAMP1, ETF1P1, URB2, CTD-2033A16.2, RP11-206P5.2, RP11-561B11.1, MLLT1, RPL5P7,
AL050303.12, RPL9P18, RP11-552E4.2, WNK2, LRRC26, RP11-261C10.8, DIDO1, PHB1P3, RPSAP4, SCAND3, ZXDA, DUSP8, ACTG1P16, NTF6A, RP11-578F21.10, RPSAP2, SEPTIN7P4, RP6-186E3.1, PCNX3, TPRN, FAM90A8, RP11-296L22.7, MKRN4P, NCOR2, RP11-227D13.2,
ANKRD11, RGS9BP, RP11-166J5.1, RP5-1128N12.2, ZNF512B, ZFP64P1, FKRP, GPSM1, NBPF13P, KRT18P42, TLE3, RCC2P7, FRMD8P1, HNRNPCL3, AC002310.13, TMEM105, POM121L3P, SEPTIN7P5, CAMSAP3, KRT18P25, AC129492.1, BHLHA9, PPP6R1, RP11-278L15.6, POM121L8P,
RP11-496I2.4, ADGRL1, WBP1LP6, NUTF2P8, CBX6, STK11, RP11-356O22.4, SDK2, CBX4, SKOR1, STRN4, FAM90A9, FEM1AP1, RP11-565P22.6, FIZ1, VRK3, BCAR1P1, BAK1P2, PIEZO1P2, KRT18P17, ISL2, ZSWIM9, RP11-713C19.2, AC127383.1, FMR1

Transcription factor: PRR12 (proline rich 12)
